# neuron spine

Organism: Canis lupus familiaris
Source: Gene Ontology annotations
Aspect: cellular component
Evidence codes: IBA biological aspect of ancestor; IEA electronic annotation

A small membranous protrusion, often ending in a bulbous head and attached to the neuron by a narrow stalk or neck.

Genes annotated directly (3):
- PALM (paralemmin): is active in, IBA | located in, IEA
- SHANK3 (SH3 and multiple ankyrin repeat domains 3): located in, IEA
- SLC9A5 (solute carrier family 9 member A5): located in, IEA

Further genes annotated to more specific terms (84):
A0A8I3N4J8 A0A8I3NFJ8 ABHD17A ABHD17B ABHD17C ABR ADGRB1 ADORA1 AKAP5 ALS2 APBA1 APBA2 APBA3 ARC ARHGAP44 ATP6AP2 BCR CALB1 CAMK2A CLCN2 DAGLA DLG4 DOCK10 DRD1 DRD5
FARP1 FBXO2 FMR1 FRMPD4 GABRB2 GABRB3 GPER1 GPM6A GRIA1 GRIA3 GRID1 GRID2 GRIN2A HOMER1 ICAM5 ITGB1 KCNA4 KCND1 KCND2 KCND3 KCNN2 LZTS1 LZTS3 MYL7 NEDD4
NEURL1 NGFR NOS1 NR1D1 NTRK2 OPHN1 PALMD PDLIM4 PPFIA2 PPP3CA PSD PTCHD1 PTEN PTPRO RHOA RPH3A SEZ6 SHANK1 SHANK2 SHISA6 SHISA7 SHISA8 SHISA9 SLC9A6 SORCS2
SRGAP2 STRN STX4 SYNDIG1 SYNPO TANC2 TENM2 TRPV1 ZDHHC12

Identifier: GO:0044309
Parent terms: is a neuron projection
Child terms with annotated genes: dendritic spine (85); axonal spine (1)
